Organism: Mus musculus
Source: Gene Ontology annotations
Aspect: cellular component
Evidence codes: IBA biological aspect of ancestor; IEA electronic annotation; ISS sequence or structural similarity

Genes annotated directly (2):
- Psmb1 (proteasome (prosome, macropain) subunit, beta type 1): part of, ISS
- Psmb3 (proteasome (prosome, macropain) subunit, beta type 3): part of, IEA; ISS; IBA

Genes annotated directly: part of, ISS; IBA (9):
- Psmb8 (proteasome (prosome, macropain) subunit, beta type 8 (large multifunctional peptidase 7))
- Psmb5 (proteasome (prosome, macropain) subunit, beta type 5)
- Psmb9 (proteasome (prosome, macropain) subunit, beta type 9 (large multifunctional peptidase 2))
- Psmb4 (proteasome (prosome, macropain) subunit, beta type 4)
- Psmb10 (proteasome (prosome, macropain) subunit, beta type 10)
- Psmb6 (proteasome (prosome, macropain) subunit, beta type 6)
- Psmb7 (proteasome (prosome, macropain) subunit, beta type 7)
- Psmb11 (proteasome (prosome, macropain) subunit, beta type, 11)
- Psmb2 (proteasome (prosome, macropain) subunit, beta type 2)

GO term: proteasome core complex, beta-subunit complex
The proteasome core subcomplex that constitutes the two inner rings of the proteasome core complex. An example of this component is found in Mus musculus.
Identifier: GO:0019774
Parent terms: is a protein-containing complex; part of intracellular anatomical structure; part of proteasome core complex
